Organism: Homo sapiens
Source: Rat Genome Database disease ontology annotations
Evidence codes: EXP inferred from experiment; IAGP association of genotype and phenotype; IDA direct assay; IEP expression pattern; IMP mutant phenotype; ISO sequence orthology

Genes annotated directly (77):
- IRF8 (interferon regulatory factor 8): IDA PMID:28881647; IEP PMID:28592884 | susceptibility, IAGP PMID:26794091
- VEGFA (vascular endothelial growth factor A): IEP PMID:15257411
- TGFB1 (transforming growth factor beta 1): IAGP PMID:21640045
- MIR155 (microRNA 155): IEP PMID:27156371; IEP PMID:30366049
- FAS (Fas cell surface death receptor): severity, IEP PMID:9836498
- TLR2 (toll like receptor 2): IEP PMID:18336589; IEP PMID:23908180 | susceptibility, IAGP PMID:24255044
- ADA2 (adenosine deaminase 2): IAGP from ClinVar PMID:25741868
- SLC11A1 (solute carrier family 11 member 1): IAGP PMID:18998137
- IFNG (interferon gamma): IEP PMID:21334264; IEP PMID:2154346
- NOS3 (nitric oxide synthase 3): susceptibility, IAGP PMID:11908569; IAGP PMID:15705632
- CXCL8 (C-X-C motif chemokine ligand 8): EXP from CTD PMID:8712863
- SERPINE1 (serpin family E member 1): EXP from CTD PMID:12074830; IEP PMID:18341631
- PON1 (paraoxonase 1): IEP PMID:15377545
- IL18 (interleukin 18): IEP PMID:14727452 | susceptibility, IAGP PMID:17055358; ISO PMID:15234532
- CTLA4 (cytotoxic T-lymphocyte associated protein 4): IAGP PMID:19563524
- IL4 (interleukin 4): IAGP PMID:21640045
- ITGB2 (integrin subunit beta 2): EXP from CTD PMID:8712863
- CYP1A1 (cytochrome P450 family 1 subfamily A member 1): IAGP PMID:15088300
- CD40LG (CD40 ligand): IEP PMID:22116092
- AHR (aryl hydrocarbon receptor): EXP from CTD PMID:25045206
- TNFRSF1A (TNF receptor superfamily member 1A): IAGP from ClinVar; IAGP from ClinVar PMID:25741868; IAGP from ClinVar PMID:28492532; 1 more
- ERAP1 (endoplasmic reticulum aminopeptidase 1): EXP from CTD PMID:23291587
- PROZ (protein Z, vitamin K dependent plasma glycoprotein): IDA PMID:14507116
- IL2 (interleukin 2): IAGP PMID:21640045
- CCR5 (C-C motif chemokine receptor 5): IAGP PMID:17067435; IEP PMID:15501397
- ITGA2 (integrin subunit alpha 2): susceptibility, IAGP PMID:12412731
- CCR1 (C-C motif chemokine receptor 1): EXP from CTD PMID:23291587
- IKBKG (inhibitor of nuclear factor kappa B kinase regulatory subunit gamma): IAGP PMID:20412081
- TLR4 (toll like receptor 4): IEP PMID:18234118; IEP PMID:18336589 | susceptibility, IAGP PMID:18408113
- HLA-B (major histocompatibility complex, class I, B): EXP from CTD PMID:20622878; IAGP PMID:11426025; IAGP PMID:16101830 | disease progression, IAGP PMID:12622781
- TLR3 (toll like receptor 3): IEP PMID:23908180
- IL10 (interleukin 10): EXP from CTD PMID:20622878; IEP PMID:29719061 | disease progression, IEP PMID:15980236 | onset, IAGP PMID:26654556 | susceptibility, IAGP PMID:29294320 | treatment, ISO PMID:21506890
- MBL2 (mannose binding lectin 2): severity, IEP PMID:15693089 | susceptibility, IAGP PMID:15730518
- CFB (complement factor B): IEP PMID:6900632
- IL17A (interleukin 17A): IEP PMID:21455110
- ACE (angiotensin I converting enzyme): susceptibility, IAGP PMID:15961928
- VWF (von Willebrand factor): IDA PMID:15849757
- STAT3 (signal transducer and activator of transcription 3): IAGP PMID:22205606
- FCGR3A (Fc gamma receptor IIIa): susceptibility, IAGP PMID:19026120
- IL1B (interleukin 1 beta): IEP PMID:14600787
- KLRC4 (killer cell lectin like receptor C4): EXP from CTD PMID:23291587
- ITGAM (integrin subunit alpha M): IEP PMID:21719422
- ICAM1 (intercellular adhesion molecule 1): EXP from CTD PMID:12074830; IAGP PMID:11409120 | susceptibility, IAGP PMID:12808331
- NAT2 (N-acetyltransferase 2): susceptibility, IAGP PMID:15663505
- VDR (vitamin D receptor): IAGP PMID:21820934
- NOD2 (nucleotide binding oligomerization domain containing 2): IAGP from ClinVar; IAGP from ClinVar PMID:14597055 | susceptibility, IAGP PMID:19748964
- IL21R (interleukin 21 receptor): IMP PMID:21724243
- APOA1 (apolipoprotein A1): EXP from CTD PMID:12074830
- MEFV (MEFV innate immunity regulator, pyrin): IAGP from ClinVar; IAGP from ClinVar PMID:28492532
- ITGAL (integrin subunit alpha L): EXP from CTD PMID:8712863
- MMP2 (matrix metallopeptidase 2): IEP PMID:17949555
- CCL2 (C-C motif chemokine ligand 2): IEP PMID:12712358 | susceptibility, IAGP PMID:19782713
- IL18R1 (interleukin 18 receptor 1): IAGP from ClinVar PMID:25741868
- IL23R (interleukin 23 receptor): susceptibility, IAGP PMID:20375120; IAGP PMID:22483685
- ADIPOQ (adiponectin, C1Q and collagen domain containing): IEP PMID:21044750
- TNF (tumor necrosis factor): IAGP PMID:12632436; IEP PMID:14600787; IEP PMID:21334264; 1 more
- CRP (C-reactive protein): IEP PMID:12180795
- HLA-DRB1 (major histocompatibility complex, class II, DR beta 1): susceptibility, IAGP PMID:1358857
- STAT4 (signal transducer and activator of transcription 4): EXP from CTD PMID:23291587; IAGP PMID:20438790; IAGP PMID:23001997
- APOB (apolipoprotein B): EXP from CTD PMID:12074830
- SOD1 (superoxide dismutase 1): IEP PMID:12458889
- PSTPIP1 (proline-serine-threonine phosphatase interacting protein 1): IAGP from ClinVar PMID:25741868; IAGP from ClinVar PMID:27577878
- EDN1 (endothelin 1): IEP PMID:9132327
- HMOX1 (heme oxygenase 1): IEP PMID:18234118
- ABCB1 (ATP binding cassette subfamily B member 1): IAGP PMID:22705826
- IL1RN (interleukin 1 receptor antagonist): IEP PMID:14600787
- HLA-DQB1 (major histocompatibility complex, class II, DQ beta 1): susceptibility, IAGP PMID:23396137
- IL6 (interleukin 6): IEP PMID:8164212
- DHCR7 (7-dehydrocholesterol reductase): IAGP PMID:24184224
- MMP9 (matrix metallopeptidase 9): IEP PMID:17949555; IEP PMID:22116092
- CDK6 (cyclin dependent kinase 6): IAGP from ClinVar
- PSORS1C1 (psoriasis susceptibility 1 candidate 1): EXP from CTD PMID:23396137
- CPB2 (carboxypeptidase B2): IEP PMID:15668188
- PTPN22 (protein tyrosine phosphatase non-receptor type 22): IAGP PMID:17660222
- CAT (catalase): EXP from CTD PMID:12074830; IEP PMID:17206395
- FUT2 (fucosyltransferase 2 (H blood group)): susceptibility, IAGP PMID:28166214
- VIM (vimentin): IDA PMID:3780056

Shown not to apply (15):
- NOS3 : no association, IAGP PMID:16463158; IAGP PMID:21957880
- HLA-DMA (major histocompatibility complex, class II, DM alpha): no association, IAGP PMID:10375868
- CCR5 : no association, IAGP PMID:15009175
- PTPN22 : no association, IAGP PMID:22396730
- IL18 : no association, IAGP PMID:16273766; IAGP PMID:21532063
- TLR2 : no association, IAGP PMID:19796535
- ICAM1 : no association, IAGP PMID:10792421
- HLA-DMB (major histocompatibility complex, class II, DM beta): no association, IAGP PMID:10375868
- STAT3 : no association, IAGP PMID:23127549
- F5 (coagulation factor V): no association, IAGP PMID:15077257
- NOD2 : no association, IAGP PMID:15515785
- TNF : no association, IAGP PMID:12770792; IAGP PMID:15875188
- TLR4 : no association, IAGP PMID:19796535
- VDR : no association, IAGP PMID:21820934
- ACE : no association, IAGP PMID:15045629

Disease: Behcet's disease
An autoimmune disease that is characterized by mucocutaneous manifestations, including recurrent oral and genital ulcerations, ocular manifestations, especially chronic relapsing uveitis, and systemic vasculitis involving arteries and veins of all sizes.
Identifier: DOID:13241
Synonyms: Adamantiades-Behcet disease; Adamantiades-Behcet Diseases; BD; Behcet's Syndrome; Behcet disease; Behcet Syndrome
Parent terms: is a autoimmune disease of cardiovascular system; is a anterior uveitis; is a mouth disease; is a primary immunodeficiency disease; is a vasculitis; is a Hereditary Autoinflammatory Diseases; is a vascular skin disease
